Organism: Drosophila melanogaster
Source: Gene Ontology annotations
Aspect: cellular component
Evidence codes: IBA biological aspect of ancestor; IEA electronic annotation; ISS sequence or structural similarity

Genes annotated directly (4):
- CG3999 (uncharacterized protein): part of, ISS
- CG6415 (uncharacterized protein): part of, IEA; ISS
- Dld: part of, ISS
- ppl (pumpless): part of, IEA; ISS; IBA

GO term: glycine cleavage complex
A protein complex that catalyzes the reversible oxidation of glycine. In E. coli, it has four components: dihydrolipoamide dehydrogenase, glycine dehydrogenase (decarboxylating), lipoyl-GcvH-protein and aminomethyltransferase, also known as L, P, H, and T.
Identifier: GO:0005960
Synonyms: glycine cleavage system; glycine decarboxylase complex; glycine dehydrogenase (decarboxylating) complex; glycine synthase complex
Parent terms: is a oxidoreductase complex; is a transferase complex
